Reactome 2015
Homo sapiens, Enrichr library Enrichr Libraries Most Popular Genes

Set type: genes that appear most often in gene set libraries or data types
Resource: http://amp.pharm.mssm.edu/Enrichr

Genes (101):
PSME1, PIK3CA, PPP2R1B, PSMD11, HRAS, ST3GAL3, PSMC6, PSME3, FGF1, SOS1, PSMD13, PSMB6, MAPK3, PIK3CB, UBC, CALM1, GRB2, PSMB5, PSMC4, GSK3B, PSMB10, UBA52, PDPK1, PRKACB, PSMD2,
IL6R, CHUK, RAF1, PSMB3, POLR2E, PSMA1, PPP2CB, TYK2, PSMD12, SKP1, PSMD3, PSME2, PSMB11, PSMA6, PSMB9, PSMD1, PSMD10, POLR2H, B4GALT1, PSMC1, FYN, PSMA3, PRKCA, UBB, PSMF1,
PSMC2, PSMB2, PSMB7, PSMA8, AKT2, JAK2, PSMB1, PSMD9, MAP2K2, PSMA7, PSMD8, MAP2K1, CDK1, PSMA2, PRKACG, PSMD7, IL6, PPP2CA, PIK3R2, PSMB8, PPP2R1A, MAPK1, CUL1, ST3GAL4, PSMD14,
KRAS, PIK3R1, PSMD5, POLR2L, PSMC3, YWHAB, PPP2R5D, AKT1, PSME4, NRAS, FGF2, IL6ST, RPS27A, JAK1, POLR2F, POLR2K, HDAC1, PSMA4, CREB1, PTPN11, PSMA5, PSMB4, PSMD6, PSMC5, PSMD4,
PRKACA
